ZNF404 (zinc finger protein 404)
Homo sapiens, ChEA3 tissue library, colon

Content: genes co-expressed with the factor in samples of this tissue

Co-expressed genes (300):
SYT16 RBFOX1 RP11-755J8.1 COX7BP2 BP-2189O9.2 EXO5 RP11-295P9.13 ENPP7P8 ZNF883 ERLEC1P1 AC007875.2 RP5-1173I20.1 PZP2P KIF28P AKR1C8 LRRC37BP1 TRIM26BP FAM238A GRM3 RP11-508N22.9 CLEC20A RP11-100G15.10 RP4-777O23.3 LRRC7 CEP164P1
VPS11 TDH RP11-6L6.2 RP11-167N24.3 AC016582.2 C5orf67 R3HDML RP11-266K4.1 TMED11P CCDC179 SSPOP CCDC192 ENPP7P2 ZNF550 ZCCHC18 LINC00674 PTPRQ RPSAP41 RFPL1 RP5-875O13.6 NBPF5P RP11-1223D19.1 SEPTIN14P19 TMC3 NR2E3
BP-2171C21.2 RP11-480I12.9 ENPP7P4 GFOD3P ADAM20P1 RP11-96C23.11 NUP210P3 HSFY2 BMS1P2 OR8T1P ANTXRLP1 ATE1OSP NUPR2 AC144568.4 KRT73 CTXN2 PDZK1P1 CPLX3 RP11-260N14.1 ZFP92 SPDYE18 RP3-465N24.5 AC004381.8 RP3-511B24.5 RP11-262H14.11
DEFB109D AC000095.12 DEFB131A DEFB109B ACMSD CLDN34 SERTM2 RP5-937E21.8 AC009120.3 ACOT6 RP11-403I13.4 RP11-303G3.6 RP11-404P21.9 PPP1R2P1 WEE2 CTD-2207L17.1 ZNF705A CTD-2285G11.1 RP11-382B18.5 HCG22 RP13-210D15.4 AC090958.5 ENPP7P7 PFN1P3 RP11-119D9.4
DASS-23B5.1 IFITM4P CTC-295J13.3 GIMD1 PARP4P3 MOXD2P RP11-84A14.6 RP11-403P17.5 RP11-15B24.3 CTD-2313N18.7 HMGN2P47 XX-FW81066F1.2 ZNF839P1 RP11-157L3.6 RP11-885B4.2 RP11-481L19.3 INCA1 ENPP7P3 ZFP90 AP005242.1 OR5BK1P GOLGA8M AC005779.2 GPR79P RP11-369J21.13
FAM161B ULK4P2 HMGN2P35 RP11-481L19.2 DEFB109A RP13-210D15.9 OR52H2P RP11-23J9.7 PGBD4P3 AC130709.1 ENPP7P1 SPINK7 TRGV1 GLUD1P6 RP11-403I13.9 CSPG4P13 SLC25A24P1 CTXND1 RP1-172N19.1 RP11-1221G12.2 EIF4ENIF1 HMGN2P38 SULT1A3 AC213203.1 RP11-204M4.2
AP002884.2 AC131097.4 RP11-214K3.25 AC007228.8 BBOF1 OR2A1 RP11-586K12.13 MRPS6P2 PGA5 FAM25G GJA9 AC007283.4 RP11-690I21.3 PFN1P6 RP11-340E6.1 STRIP1 RP11-100G15.12 GRIFIN KCNK4 RP11-141C7.5 RP4-614O4.11 CYP4A26P RPL13P6 LINC03124 RP11-106M3.2
CELF6 FAM25BP HCG27 NFATC3 AC025263.3 MRPL35P3 CEACAM20 HMGB1P35 OR5AH1P MED28P7 CAPN3 AC055876.1 RP11-894J14.5 SLC6A21P RP11-433C9.3 ST3GAL1P1 PFN1P4 CD99P1 RP11-343C2.9 RBMY2EP BMS1P3 PTP4A1P6 RP11-402G3.5 MGAM2 BMS1P7
ABCB1 GABARAPL3 RP11-248C1.3 PHF24 NIPA2P1 RP11-50E11.2 RP11-12A20.11 RP4-803A2.2 OR52V1P CR848007.2 SIGLEC22P PRSS51 AC097374.2 CTC-459F4.6 SEC22B AGAP4 RP11-727A23.8 RP11-74M13.5 CDRT15 TTC36 RP11-553K23.2 RPS21P4 AGAP10P RP11-440I14.4 DCP1A
BPIFB9P RP11-343C2.7 CTD-2547E10.6 YTHDF3 PTCHD3P1 LRRC77P RP11-17M15.2 RP11-141C7.2 FAM25A PPP1R2P2 RP11-474N8.9 PFN1P10 AC010642.2 TEX21P RAB28P5 AC018804.6 CDC50CP RP11-574K11.31 CTC-250P20.2 BMS1P4 RP11-58C22.1 UOX OR7E13P AC073135.8 CICP6
AC023908.1 AC114737.3 CDH9 KRTAP5-11 ANKRD18CP FGF14 ETDB HMGN2P27 CPHL1P RP11-741G21.1 ZNF705EP RP13-512J5.1 ZNF337 RP11-23J9.6 RAB40AL CCDC200 CLVS2 CALR4P NPPA UBE2Q2P11 BP-21264C1.1 PPP2R2D SMURF2P1 CSPG4P5 CH17-478G19.2
SNX18P26 AC108938.5 GS1-124K5.8 NKX6-2 HMGB3P20 CYP4F29P AKAP17BP ERMAP RP11-113C12.4 AF011889.5 RP11-64D22.5 MLIP RP13-33H18.1 BMS1P12 MT1CP RP11-495P10.10 NKX2-2 SSPN PLGLA AC010547.9 PKD1L3 SPTLC1P1 RP11-98L12.2 IMPA1P1 RP11-69H7.2
